# PBX1 (PBX homeobox 1)

Organism: Homo sapiens
Source: TransmiR v3, literature

Activated microRNAs (4):
- hsa-mir-21: feedback loop; PMID 24334453
- hsa-mir-1307: HEK-293T, ChIP, Luciferase reporter assay; PMID 31623651
- hsa-mir-196b: PMID 24334453
- hsa-mir-650: HGC-27;MKN-45, ChIP; PMID 33147052
